# positive regulation of adaptive immune response

Organism: Macaca mulatta
Source: Gene Ontology annotations
Aspect: biological process
Evidence codes: IBA biological aspect of ancestor; IEA electronic annotation; ISS sequence or structural similarity

Any process that activates or increases the frequency, rate, or extent of an adaptive immune response.

Genes annotated directly (2):
- FADD (Fas associated via death domain): involved in, IEA; ISS
- SASH3 (SAM and SH3 domain containing 3): involved in, IBA

Genes annotated directly: involved in, IEA (4):
- SIRT1 (sirtuin 1)
- IL6ST (interleukin 6 cytokine family signal transducer)
- PYCARD (PYD and CARD domain containing)
- SKAP1 (src kinase associated phosphoprotein 1)

Further genes annotated to more specific terms (91):
- LOC694341 (UL16-binding protein 1)
- FZD5 (frizzled class receptor 5)
- A0A5F8A6E2
- CLEC7A (C-type lectin domain containing 7A)
- CD1C (CD1c molecule)
- YWHAG (tyrosine 3-monooxygenase/tryptophan 5-monooxygenase activation protein gamma)
- LOC114678803
- RIF1 (replication timing regulatory factor 1)
- ZBTB1 (zinc finger and BTB domain containing 1)
- KMT5C (lysine methyltransferase 5C)
- IL23A (interleukin 23 subunit alpha)
- IL12A (interleukin 12A)
- PVR (PVR cell adhesion molecule)
- LOC106998081 (UL-16 binding protein 5)
- STX7 (syntaxin 7)
- IL4 (interleukin 4)
- H9H333
- MAMU-E (major histocompatibility complex, class I, E)
- BRD2 (bromodomain containing 2)
- DENND1B (DENN domain containing 1B)
- PAXIP1 (PAX interacting protein 1)
- CD1A (CD1a molecule)
- PRKAA1 (protein kinase AMP-activated catalytic subunit alpha 1)
- LOC100426197 (class I histocompatibility antigen, Gogo-B*0101 alpha chain)
- CD226 (CD226 molecule)
- HMCES (5-hydroxymethylcytosine binding, ES cell specific)
- EP300 (E1A binding protein p300)
- IL1R1 (interleukin 1 receptor type 1)
- CLEC6A (C-type lectin domain containing 6A)
- IL40 (interleukin 40)
- NLRP3 (NLR family pyrin domain containing 3)
- MAMU-A3 (major histocompatibility complex, class I, A)
- LOC694372 (class I histocompatibility antigen, Gogo-B*0103 alpha chain-like)
- MLH1 (mutL homolog 1)
- OPA1 (OPA1 mitochondrial dynamin like GTPase)
- IL12B (interleukin 12B)
- MAMU-F (major histocompatibility complex, class I, F)
- TFRC (transferrin receptor)
- CD1E (CD1e molecule)
- CD1D (CD1d molecule)
- CD7 (CD7 molecule)
- NECTIN2 (nectin cell adhesion molecule 2)
- A0A5F7Z919
- LOC714190 (poliovirus receptor homolog)
- LOC694466 (UL16-binding protein 2)
- FBXO38 (F-box protein 38)
- CD81 (CD81 molecule)
- LOC694135 (UL16-binding protein 3)
- MALT1 (MALT1 paracaspase)
- TRAF2 (TNF receptor associated factor 2)
- TREM2 (triggering receptor expressed on myeloid cells 2)
- TNFSF12 (TNF superfamily member 12)
- CYRIB (CYFIP related Rac1 interactor B)
- IL1B (interleukin 1 beta)
- CCR2 (C-C motif chemokine receptor 2)
- MSH2 (mutS homolog 2)
- RSAD2 (radical S-adenosyl methionine domain containing 2)
- SHLD1 (shieldin complex subunit 1)
- IL18R1 (interleukin 18 receptor 1)
- TRAF6 (TNF receptor associated factor 6)
- IL12RB1 (interleukin 12 receptor subunit beta 1)
- LOC694076 (UL16-binding protein 6)
- PLA2G4A (phospholipase A2 group IVA)
- TNFSF13 (TNF superfamily member 13)
- ZP3 (zona pellucida glycoprotein 3)
- LOC106995452 (saoe class I histocompatibility antigen, A alpha chain-like)
- NLRP10 (NLR family pyrin domain containing 10)
- LOC719702 (HLA class I histocompatibility antigen, B-46 alpha chain-like)
- PMS2 (PMS1 homolog 2, mismatch repair system component)
- CD1B (CD1b molecule)
- MAP3K7 (mitogen-activated protein kinase kinase kinase 7)
- A0A5F8AGU7
- IL23R (interleukin 23 receptor)
- PRKCQ (protein kinase C theta)
- AZGP1 (alpha-2-glycoprotein 1, zinc-binding)
- CD4 (CD4 molecule)
- LOC694600 (UL16-binding protein 2)
- NXPE3 (neurexophilin and PC-esterase domain family member 3)
- MAMU-DRA (major histocompatibility complex, class II, DR alpha)
- IL18 (interleukin 18)
- MAD2L2 (mitotic arrest deficient 2 like 2)
- TP53BP1 (tumor protein p53 binding protein 1)
- H9H2Y6
- MR1 (major histocompatibility complex, class I-related)
- SLC22A13 (solute carrier family 22 member 13)
- LOC720132
- B2M (beta-2-microglobulin)
- TGFB1 (transforming growth factor beta 1)
- TBX21 (T-box transcription factor 21)
- CARD9 (caspase recruitment domain family member 9)
- PRKCZ (protein kinase C zeta)

Identifier: GO:0002821
Synonyms: up regulation of adaptive immune response; up-regulation of adaptive immune response; upregulation of adaptive immune response
Parent terms: is a regulation of adaptive immune response; is a positive regulation of immune response
Regulates: positively regulates adaptive immune response
Child terms with annotated genes: positive regulation of adaptive immune response based on somatic recombination of immune receptors built from immunoglobulin superfamily domains (92); positive regulation of adaptive immune memory response (1)
